# negative regulation of amyloid-beta formation

Organism: Homo sapiens
Source: Harmonizome dataset GO Biological Process Annotations 2025
Set type: biological process
Association: gene-biological process associations from curated gene annotations
Measurement: association by literature curation

Genes (17):
ABCA7, APOE, BIN1, CHRFAM7A, CLU, GGA3, HAP1, IGF1, NTRK2, PDZD2, PRNP, ROCK1, RTN1, RTN2, RTN3, RTN4, SORL1

Link: http://amigo.geneontology.org/amigo/term/GO:1902430
